# aromatic amino acid catabolic process

Organism: Bos taurus
Source: Gene Ontology annotations
Aspect: biological process
Evidence codes: IEA electronic annotation

The chemical reactions and pathways resulting in the breakdown of an amino acid whose structure includes an aromatic ring.

Genes annotated directly (1):
- TAT (tyrosine aminotransferase): involved in, IEA

Further genes annotated to more specific terms (17):
ACMSD, AFMID, AMDHD1, FAH, HAAO, HAL, HDC, HGD, HPD, IDO1, IDO2, IL4I1, KMO, KYNU, PAH, TDO2, UROC1

Identifier: GO:0009074
Synonyms: aromatic amino acid family breakdown; aromatic amino acid family catabolism; aromatic amino acid family degradation
Parent terms: is a aromatic amino acid metabolic process; is a carboxylic acid catabolic process
Child terms with annotated genes: L-histidine catabolic process (4); L-phenylalanine catabolic process (6); L-tryptophan catabolic process (9); L-tyrosine catabolic process (5)
